Organism: Homo sapiens
Source: Harmonizome dataset TISSUES Text-mining Tissue Protein Expression Evidence Scores
Set type: tissue
Association: protein-tissue associations from automated text-mining of biomedical literature
Measurement: association by text-mining

Genes (977):
INS, GCG, IAPP, GCK, ABCC8, SLC2A2, KCNJ11, SST, FOXM1, GIP, PPY, GAD2, PDX1, PAX4, DPP4, HMX1, NEUROG3, GLP1R, IRS2, NIT1, LAD1, NEUROD1, HNF1A, TCF7L2, INSR,
MEN1, SLC30A8, IL1B, UCP2, PTPRN, FFAR1, MAFA, LEP, G6PC2, TCF7, NKX2-2, CD4, BTC, GIPR, HK1, IRS1, ISL1, HLA-DQB1, CDKAL1, GAST, WFS1, HNF4A, AKT1, HNF1B, CHGA,
GCGR, NKX6-1, FOXA2, SYTL4, CAPN10, IGF1, PAX6, GJD2, FAM3B, INSM2, PTPN3, GHRL, FOXO1, IGF2BP2, GCKR, HLA-DQB3, HHEX, CASP3, PC, PPARG, CCK, PYY, STX1A, GPR119, RAPGEF4,
MNX1, PCSK1, SOD2, TNF, MTNR1B, NSF, MAPK8IP1, LEPR, GLIS3, CPE, GAD1, TRAC, PTPRD, PTPN12, PCSK2, KCNJ8, KCNJ12, G6PC1, CALM3, CALM2, CALM1, TXNIP, DNAH8, DDIT3, GAL,
ADCY2, ICA1, HLA-DQA1, FASLG, HLA-DRB1, PKLR, HLA-B, VPREB1, RAB3A, PTPN11, SLC30A10, RETN, JUN, CAT, CALCA, SYT7, RAB27A, MAF, GPD2, MAFB, NPY, PKM, CLTRN, STXBP1, NNT,
KRT19, PPARA, PTF1A, ALB, CTLA4, ADCYAP1, NES, FOXP3, HLA-C, PFKM, GPX1, XBP1, PLA2G1B, DECR1, POMC, PSMA4, EIF2AK3, CCND2, CHGB, EIF2S1, CDC123, FFAR4, PASK, GRP, IGF2,
SREBF1, CSH1, ERN1, PDE3B, MTOR, OGT, GPX5, ENSA, CSH2, MAPK8, ATF6, GPX4, C2CD4B, MLXIPL, PRL, HLA-DQA2, PTPN22, PRF1, ATF4, CHD4, SCG5, THADA, ATIC, NAMPT, RPH3A,
VAMP2, SLC2A1, RFX6, REG1A, CAMK1D, NOS2, JAZF1, FTO, UNC13A, SSTR5, TSPAN8, SSTR1, CXCL10, CREB1, BTBD10, SYT3, SNAP23, FURIN, STX4, NPS, RIMS2, JAK2, HSPD1, BAX, SHB,
TGFB1, PTH, LIPE, GLUD1, SCG2, TMED6, SOX17, STK39, HBA2, IL1RN, STAP2, CD38, CDK4, TRH, PARP1, FFAR2, SSTR2, STAT1, EXOC3L1, PLA2G6, CHCHD2P9, HBA1, SOX13, VIP, SYP,
DNTT, PPP4C, SYT8, SOCS1, KCTD20, SIRT1, REG3A, SCGN, PTPN1, SUMO4, CORO1C, RPS6KB1, CRP, NGF, GLB1, CDX2, BCL2L1, CELA1, NLRP10, SLC18A2, AP3S2, IL2, RBP4, CPB1, GHRH,
NUDT3, CPA6, VEGFA, SYT9, ADAMTS9, IL6, BCL2L11, IGFBP1, DOC2B, GHSR, NTS, ABCA1, STYX, IL4, STC1, ACLY, ICAM1, INSRR, IL10, STAT3, KCNQ1, POU3F4, ST3GAL4, CCL2, ACVR1C,
FRK, MGAM, GAPDH, HADH, DNAJC3, PPP2CA, CACNA1D, ALX3, VDR, CAMK2G, IER3IP1, TFCP2, HYOU1, ANXA5, PCIF1, ADRA2A, ONECUT1, MRPS31, SOX4, EXTL3, IFNA1, DUSP9, IRF1, ACTB, CCDC116,
LGALS4, GPR39, IL2RA, NR3C1, UCP1, CD40LG, SOCS3, SNAPIN, MMD, HLA-E, ACTG1, GPLD1, GK3, FXN, CCND1, NUPR1, CCNI2, SIRT4, IGF1R, GPER1, ZDHHC23, ZBED3, STXBP3, PFKFB2, SLC16A1,
PTPA, GK, TRIB3, HMOX1, ATP6V1H, HLA-A, ARNT, PTBP1, ADAM30, CNOT2, CASR, MIF, CREM, CLCN3, USF1, PYGM, AGMO, DLX3, SRC, CD276, ADM, CSN1S1, KCNJ3, FABP2, MLN,
DLK1, FOXA1, NDUFA5, CGB7, INSM1, MAPK11, FOXP2, CNR1, PCNA, FHDC1, PTPMT1, TG, IDE, NLRP2, CGB5, IFIH1, CD40, ENO2, CELA3B, HSPA4, PTPN2, CAMK2B, RBBP5, ARAP1, VAMP3,
REG1B, SYT1, CGB3, ACE, CGB8, KLF11, MBOAT4, TRPM3, IL1A, PPY2P, IGFBP3, NR0B2, MADCAM1, AIRE, COG2, DDTL, SNX19, ATF3, ARX, C2CD4A, CA2, ADIPOR1, PFKFB3, UCN3, LTA,
AKT2, ATP2A3, H3-7, ILDR2, TXN, DYNC1I2, H3-3A, H3-3B, DMBT1, FAM3D, NFKBIA, FASN, KIF12, CDC42, CDKN2B, RPS6, PTEN, HNF4G, TRPM5, EXT2, HK2, MLYCD, ADRB3, LDHA, FAM3A,
FAM111A, ADIPOR2, SOX9, CDKN2C, TSC2, CDH1, TLR4, CDKN1B, CISH, NR2F2, BMAL1, DDC, VPS26A, ATG7, REST, SCG3, TCF3, RAC1, USF2, ATP2B3, CACNA1E, SHBG, ATP12A, PSMD9, TICAM2,
ATP4A, NAPA, BCL11A, GSK3B, SERPINA12, UNC13B, FOS, SEL1L, PAM, CFAP410, DGKB, RAC3, FFAR3, GIMAP5, ERI1, NNAT, G6PD, RYR1, FGF1, PFKL, KCNB2, SLC30A5, PBXIP1, TNS1, TPO,
GUCY2C, BRS3, CSN3, CXCR3, NPR1, DNAJC5, CDK5, SNTB2, AOC3, TAC1, TF, RAPGEF3, SSTR3, DPT, RAD52, PRDX4, THY1, ESR1, FBP1, HRK, PTK7, KRT20, PBX1, ZFAND6, CALB1,
COQ6, DLL1, STXBP5L, SCD, TLR2, AEBP2, MGAT4A, PYGB, SYCN, UCP3, AFF2, CCKAR, PTGS2, PPP5C, LRP11, NME3, HES1, HMGN3, FTH1, B2M, PTS, ITPR3, MDH2, BBS2, XIAP,
MICA, TH, TTR, FTL, CCKBR, PPARGC1A, SYT5, CDKN1C, PPP1CB, KCNMA1, IRS4, PYGL, FST, MAPK3, DBI, AVP, NIT2, GH1, PRKD1, PPARD, RPH3AL, KIF27, NOTCH2NLA, CD44, PLD1,
TNFSF10, NOTCH2, MAP3K1, SEC61A1, MORN1, ALPG, ALPL, PPP3CB, PLA2G4A, SPRED3, CD86, ALPP, TAP1, TRMT10A, MAPK9, SUCLG2, TLR3, PLAGL1, TP53, HSPA5, MPP2, CXCL12, STAT5B, ATP2B2, GART,
CALR, PTHLH, TNFAIP3, NAGK, HSH2D, NOTCH1, PRLR, PTGR3, RAB3C, MDH1, FMNL3, UFM1, SLC2A14, RFX7, SELL, ERO1B, NELFCD, FADD, FKBP1A, FOXA3, CDKN2A, PLEKHH1, ME3, FGF2, SYT4,
APOC3, STK11, CD80, HSD11B1, SLC30A1, GOT2, SPATA21, DDRGK1, AGT, LMX1A, SFXN5, PPP6C, PNPLA2, NFIB, SLC30A4, PLRG1, NME4, MET, GZMB, FGF21, SYT12, PTTG1, MYO5A, NKX6-2, NFIA,
PPP3CC, VGF, BHLHA15, NPRL3, EXOC3, CD5, SHH, PPP2CB, CBLN3, VPS13C, ELP1, EGR1, JUND, H4C8, H4C15, H4C14, H4C9, H4C5, H4C4, H4C1, H4C2, H4C12, H4C6, H4C11, H4C3,
GSR, OMA1, LRPAP1, H4C16, H4C13, EIF4EBP1, HMGA2, NFAT5, EXOC2, FEM1B, CTH, PPEF1, SSTR4, SMAD3, CASP8, TM7SF3, SERPINE1, CXCL1, NOS1, CRTC2, ITPR1, NMUR1, KIF7, CDX4, ME1,
GRID2IP, ADCY8, SOX2, CREB3L1, MLX, SNED1, FGF4, FGF7, NRK, HTT, ESR2, EXOC3L2, ARRB1, CASP9, ACE2, PPCS, PDZD2, KIRREL2, RPE65, DAAM2, LPL, CAMKK2, GLS2, IL2RG, UGGT2,
CDC50CP, SPTA1, PPP1CC, KCNC2, NUCB2, RFX3, REEP2, DIABLO, NMUR2, EIF2A, RNLS, CALCR, CXCL9, CTSS, MTMR9, VIPR1, RET, CRH, SGPP1, PRSS21, NFIC, TMEM184A, PPP3CA, CABIN1, NFIX,
ARHGDIA, PRKAA2, GPR83, EP300, CAMK2D, ADCY5, TLE2, CARTPT, SFXN2, ENTPD6, IGF2-AS, APOB, KCNK16, ATP2A2, TFAM, RBM47, SPAG9, FN1, EXOC5, FADS1, CBLN4, TSPO, FGD1, SP1, GPR75,
PTCH1, GLI1, ONECUT2, HRAS, KHK, TBC1D1, NANOG, WDR5, CD48, GHR, PROK1, CLECL1, ETNPPL, NPY4R, BGLAP, APOE, SFXN3, GPR84, BCAM, RPS15, SPHK1, SCTR, GNAI3, PCSK1N, SPHK2,
NTSR2, NMB, ACACB, RIMS1, SMPD2, GPR27, STX3, SLC39A14, NPY2R, COX8A, KCNG2, ITPR2, GNAZ, EIF2AK1, CDK11A, KCNAB2, MFN1, DDT, PTPN13, RUNDC3A, BAD, EIF2AK4, GAN, RIPK1, SLC32A1,
DNM1L, APOA5, P3H4, WDR13, NLRP3, MGLL, DUX4L4, DUX4L9, NALCN, MAP3K9, HDAC3, NDUFB9, CEBPB, CLSTN3, GJC1, REM2, BRSK1, METTL3, GRM5, PCSK9, STX2, GCN1, TAGAP, GLP2R, KLF7,
SI, SPO11, TNFRSF10C, ANXA11, RAP2A, SAG, ADRB1, ELSPBP1, TIPRL, HOXA6, SYTL2, MFNG, CTSB, CLSTN1, GRM8, PRKDC, DUX4L8, MOCS2, PSMA2, PLD2, HCRTR1, ARF6, HDAC1, AIFM1, MIR107,
TCF12, SLC17A6, NRG4, ALG10, STK3, SLC17A5, AIMP1, GPM6A, PDE1C, HEXA, ATP5F1B, SLC16A7, UTS2, ADRB2, HOXC10, BLK, SIRT3, FRY, STAT6, AANAT, NRDC, STK26, NRGN, GRB2, RAP2B,
RAB1B, SAR1A, DAGLA, ARF3, SLC22A6, SYT2, MBTPS1, SLC16A4, GSK3A, CST1, AKR1B1, PITX1, SLC16A3, HSD17B6, MANBA, NR4A3, UCN, PCSK7, ACP4, HOXC9, DNPEP, AATF, ALOX12, PFKP, TLE3,
MAP2K3, ACVR1B, IRX2, AMPD2, TRPM4, RAB40AL, HDAC9, ACACA, SLC17A7, SV2B, GSX1, AHR, SEPTIN5, ADRA2C, IRX1, EMC10, OXR1, CPN1, CNTN5, DEAF1, KCNG1, ATG5, IGLV3-21, DYNLT3, TNFRSF11B,
DISP2, HSPA14, MIR27B, DNPH1, JMJD6, ZC3H11A, SUN3, ARFIP1, GRM4, GINS1, IFNL2, MDK, AK6, FEM1C, MSH4, STC2, ATP10D, HMG20A, SPRY4, STX6, NOVA1, HIPK3, ATP2C1, SLC12A7, ARAF,
ESPL1, ASS1, TGOLN2, TLE4, CDC7, ATF2, CARD17P, P2RX7, RAC2, MARK2, SSR4, IGF2BP3, SPATA2, SCARB1, HAP1, HOXB6, KCNA4, DMXL2, RAB2A, CCL4, PTPRN2, OTUB2, PPP1CA, ASXL3, PSMC6,
CHRFAM7A, CCL3

Gene set: endocrine pancreas
That part of the pancreas that acts as an endocrine gland, consisting of the islets of Langerhans, which secrete insulin, glucagon, somatostatin, and sometimes pancreatic polypeptide directly into the bloodstream. (BRENDA Tissue and Enzyme Source Ontology, BTO_0000650)
